# Dermatitis, Irritant

Organism: Homo sapiens
Source: DisGeNET, all sources
Class: Disease or Syndrome

Score 0.3 or more (9):
C2, CBR1, HLA-DPA1, HLA-DPB1, IER3, TRIM10, TRIM31, TRIM40, OR2B3

Score 0.1 to 0.3 (1):
IL4

Score below 0.1, mostly text-mined (19):
- FLG (filaggrin)
- IL6 (interleukin 6)
- IL1A (interleukin 1 alpha)
- APRT (adenine phosphoribosyltransferase)
- CD80 (CD80 molecule)
- CXCR3 (C-X-C motif chemokine receptor 3)
- CXCL1 (C-X-C motif chemokine ligand 1)
- IL1B (interleukin 1 beta)
- IL2 (interleukin 2)
- CXCL8 (C-X-C motif chemokine ligand 8)
- IL16 (interleukin 16)
- MFAP1 (microfibril associated protein 1)
- PLAT (plasminogen activator, tissue type)
- PLCD1 (phospholipase C delta 1)
- PLCG1 (phospholipase C gamma 1)
- CCL24 (C-C motif chemokine ligand 24)
- TNF (tumor necrosis factor)
- MIR146A (microRNA 146a)
- LINC-ROR (long independently transcribed non-coding RNA, regulator of reprogramming)

UMLS: C0162823
